# microtubule sliding

Organism: Aspergillus nidulans FGSC A4
Source: Gene Ontology annotations
Aspect: biological process
Evidence codes: IEA electronic annotation

The movement of one microtubule along another microtubule.

Genes annotated directly (2):
- klpA: involved in, IEA
- nudF (dynein regulator nudF): involved in, IEA

Identifier: GO:0051012
Synonyms: microtubule translocation
Parent terms: is a microtubule-based movement
Child terms with annotated genes: minus-end directed microtubule sliding (1); plus-end directed microtubule sliding (1)
